Organism: Mus musculus
Source: miEAA, GO Annotations indirect mature

microRNAs (61):
mmu-miR-105, mmu-miR-10a-5p, mmu-miR-10b-5p, mmu-miR-1192, mmu-miR-1195, mmu-miR-1199-5p, mmu-miR-124-3p, mmu-miR-129-5p, mmu-miR-15a-5p, mmu-miR-1896, mmu-miR-1912-3p, mmu-miR-1955-3p, mmu-miR-1971, mmu-miR-1981-5p, mmu-miR-212-5p, mmu-miR-290a-5p, mmu-miR-291a-3p, mmu-miR-292a-5p, mmu-miR-294-3p, mmu-miR-295-3p, mmu-miR-298-5p, mmu-miR-302a-3p, mmu-miR-302b-3p, mmu-miR-302d-3p, mmu-miR-3065-5p,
mmu-miR-3082-5p, mmu-miR-3087-3p, mmu-miR-3089-5p, mmu-miR-30e-5p, mmu-miR-3108-5p, mmu-miR-3110-5p, mmu-miR-329-3p, mmu-miR-339-5p, mmu-miR-344d-3p, mmu-miR-344e-3p, mmu-miR-3470b, mmu-miR-3572-3p, mmu-miR-362-3p, mmu-miR-369-3p, mmu-miR-374b-5p, mmu-miR-410-3p, mmu-miR-431-5p, mmu-miR-450b-5p, mmu-miR-466i-3p, mmu-miR-466n-3p, mmu-miR-466q, mmu-miR-495-3p, mmu-miR-5125, mmu-miR-5135, mmu-miR-665-3p,
mmu-miR-669e-5p, mmu-miR-669f-3p, mmu-miR-690, mmu-miR-692, mmu-miR-694, mmu-miR-706, mmu-miR-709, mmu-miR-742-3p, mmu-miR-759, mmu-miR-804, mmu-miR-876-5p

microRNA set: sphingomyelin biosynthetic process (GO:0006686)
